# KIJK

Organism: Homo sapiens
Source: Harmonizome dataset DepMap CRISPR Gene Dependency
Set type: cell line
Association: gene-cell line associations by sensitivity of cell line to gene knockdown
Measurement: relative cell proliferation

cell line derived from haematopoietic_and_lymphoid_tissue (Cancer Cell Line Encyclopedia)

Genes (993):
PACSIN2 SLC10A3 KHNYN BATF3 ANKRD34C MAPKAPK2 ZNF296 SEC14L1 WRNIP1 CLDN3 PCED1A IVD SERTAD1 PPP6R1 PTGDS SP110 ABCB10 HAVCR2 PTPN2 SEMA4G SPNS2 MAN1B1 MAGEE2 ANKRD2 LRRC7
C2orf66 MORN4 YWHAQ BICRA SFRP5 ZFP36 TUB PTPN7 SNX33 PLSCR1 SBNO2 PPP1R3G GUCY2C PASK PPM1A FAR1 TTC21B CNIH1 IKZF1 CCNJ ELFN2 CAGE1 ABCD3 FBXW4 TRIB2
PALLD KCNV2 MIF AGO2 SLIT1 FAM229B CCNY PSMB9 SLC30A10 EMSY NAXE OR51A2 ARHGAP19 ACP1 PEX12 DNAJB1 AGPS NFIL3 CDC42EP5 NECTIN3 SLC16A3 NF1 C10orf88 ZNF257 PLXNB2
LRRC56 SIRT1 SPEN PPP1R3D STAT3 CLEC3B SH2D4A PACC1 DIPK1B ACBD3 HUS1B ZNF835 DGLUCY CNKSR1 SLC44A1 PCDHB1 TH FBXL15 FXR1 TEX19 BCL6 ABHD14A VWA1 TMEM151B DCBLD1
TLX1 SFXN3 TRMT13 UNC80 TTYH1 HAT1 ERLIN1 GPR101 PEDS1 FNDC1 SCFD2 KICS2 MEGF6 ABHD8 IER5 ENTREP3 KREMEN2 USP21 PSMB8 TMEM266 SERPINA6 ZFYVE27 TSPAN9 OR2T5 ZNF865
ARMCX1 RIMBP3 MGAT4B BAZ1A PAPSS2 OR2AT4 SLF1 PLAA USP15 TSPAN3 ENPP1 KDM4C PTGFR UNC79 PCMTD2 ANGPTL2 OR51L1 STEAP1 PHIP PMM1 MEX3B ROS1 TRAPPC12 CDADC1 PBRM1
SMAD9 PEX7 MTMR9 APAF1 OR4A16 OR1L4 ZCWPW1 C1orf53 C6orf52 STPG3 GGN SLCO1B3 ZNF653 TMPRSS11E VAPA ID4 PIP4K2C STAG1 OR52N4 STARD5 DCUN1D2 RNFT2 PEX2 ERICH1 PHYKPL
NRCAM PPP2R5C ZNF696 B4GALNT4 CDNF TRIM65 CLC MORF4L1 RDH13 RGS18 CASP9 SOX12 KCNIP2 RAB34 SKOR2 AHSG UBE2L6 ANK2 TNFSF13 SELENOI CDSN USP24 LZTFL1 TNFAIP2 TLL2
DEDD VAMP4 ANKAR CD226 DDX31 COPS9 KLK8 ZBTB1 C2orf72 ENPP6 PGM5 MFSD6 DIO3 MBNL2 PGM1 DLGAP5 AHR SSBP4 GABRB2 BSG RARRES2 SH3GL1 ZNF276 SLITRK3 MBD2
DOK3 INPP5K CR1L DRC4 AIFM2 PHKB CHRAC1 ANKHD1 SEMA5A PRMT6 H2BC17 NUGGC RIMS4 HRH1 PRDM9 ZCWPW2 ZNF497 CYREN RAB33B ZNF408 COX8C PPM1K CRISPLD1 ITSN2 OR2G3
OR56B1 HTRA2 KRTAP3-1 CEACAM8 SLC38A5 CD4 TRIM49D1 PTRHD1 SLC25A31 SRSF5 CRYGB PEX39 ATP10B PEX10 CEP83 GABRG2 E2F4 NCOA1 GARIN5A KRT222 OR5K4 VCF1 RSRP1 ZNF284 GALR2
UGGT2 DTHD1 IRF4 ANKRD10 NEURL1 STXBP1 TCEAL9 SLC25A2 CITED2 FAM124A LDLRAP1 OR2T27 SRR ZMIZ1 CLDN6 FRAT1 NICOL1 FBXO27 KIR2DL4 VPS13A ACOT7 SHPRH APOLD1 ZNF282 SLC2A13
HSF2 PLA2G2D DNAH14 PGLYRP4 UCHL1 CACNA1B BLM GPX3 TRIM56 SAMD5 UGT2B11 GSTA1 HLA-C FBXL16 SDR39U1 RNF43 CPNE7 RPS6KA1 ZNF837 ZNF555 AUTS2 CNTN6 SDR16C5 C7orf33 SMUG1
INHA NEXN APPL2 PTPN1 IFI6 GBA1 IFNB1 FAM167A MLF2 KAZALD1 CCNG1 CLIC5 AMHR2 USP17L10 DMPK SURF4 GOLGA5 LYSMD2 TPRX1 METTL21A FLYWCH2 POFUT3 ACADL AGRP PI4K2A
DEK LYZ AQP12B BST1 LSM14B ABCB1 MAGEB4 COL7A1 CREBL2 RASIP1 SLC33A2 WHR1 AAR2 BCAS4 MTA2 TECPR2 LRRC45 GIT1 TRIM25 H2BC14 UCHL3 WNT5B CYP4Z1 TMX1 SLF2
CAPNS1 AIP CASP6 MALL SENP5 RTP2 FLYWCH1 UNC45A RAB1A MGAT5B PYGO2 ABCF3 SLC25A12 XPNPEP1 EPCIP CYLD SESN3 ATF6 EFNA3 SLC2A8 RNF138 TNRC6A EHMT1 MSLN ARG1
H2BC7 CCL18 RUNX2 LY6K MYLK2 ZNF644 AGAP1 ZWILCH ELAPOR1 ZNF675 ELMO1 SIN3B ANAPC7 EID3 PEX11B MCC OSBPL2 SPATA20 THUMPD3 OR13F1 STK40 F11R SPATA7 SPRED2 FMO1
HSPA6 CASD1 CELF4 H2BC26 PTK6 NPAP1 CCDC106 H4C3 ANKRD17 PTGES3 DIO2 CLN6 DIABLO TGFB3 WAS LCOR PPP2R2C TBC1D23 PRDM7 OR2T35 UCN SCAF4 JAM3 YIF1B TPGS1
OR52J3 EFNA1 LACRT CCDC180 PTPRN2 PLEKHN1 OR10Q1 PSMD10 RIF1 UBXN11 LSS CTSL KRTAP5-10 DNASE1L2 PURG FOXL2 CCNT1 STUB1 FLOT2 SOCS4 FGB MKNK1 TLX3 OR4K15 ZNF576
PCDHGB7 SOX30 SH3GLB1 OGA RIN1 SLC50A1 SP5 ASNSD1 PXYLP1 NTN5 SLC38A6 UBE2K C10orf62 GRM5 KRTAP19-5 KCNRG SLC17A9 IQCF1 FZD8 YWHAB LGALS4 CLPB BRD7 CCNYL1 NUP188
CHIC2 FAM170A NCLN MBNL1 PSMF1 EML3 ALMS1 RFX3 TMEM53 KY SYCN OR2M7 AQP10 HBZ ACP4 SUPT7L PTPRJ CDHR3 KIF15 FRAT2 MAPK11 KAT2B ANKRD52 OR13D1 SH2D1B
MAPRE1 IL17REL PROCA1 LY86 ARHGDIA ATP6V1C2 MYB CKMT2 API5 CFAP58 CDCA4 LUM CPOX TMC6 MBD3L1 MDM4 PIKFYVE TBK1 KCTD2 GUCA2A GATAD1 HABP4 COQ10B RAB43 PLA2G4B
JMY PWWP2A SLC25A52 GAGE12H SIRPG SSH1 GYPE SESN2 UROS CTDSPL2 TMX4 RASA2 CASP3 SMIM24 FGFR1OP2 TAPBP STK4 PTP4A3 RAB18 FGF8 KLF1 B9D2 ITGB8 MAN1A1 ZBTB4
HSPG2 C15orf62 FZD2 CD63 FAM120C ASTN2 TMEM147 RB1CC1 RAB24 LGR5 GRM2 TOB2 FAM187B CAMK4 TMEM244 GLCCI1 BAX FNBP1 THAP12 TRIM11 GSTT2B UBE2Q1 NANOS2 MCHR2 MTMR6
SLC4A9 CHD5 GRAMD4 UBXN7 FSTL3 KRTAP13-2 FBXL14 TCF25 CDC42SE1 PIGB IFIH1 HCN2 DET1 WDR83OS RELCH PCDHAC1 TPCN1 PCGF6 HPDL CADM4 STK39 EHBP1L1 CCDC126 SLC52A1 OR4C13
COQ10A SLC39A5 FAM110D ZNF737 SLC35E3 SAMD14 C11orf58 GPC1 FAM181A GPR37 LCN2 SLC5A3 PTGES2 TREML2 IER3IP1 SEC14L5 ERCC6L2 ZFAND2B LLGL2 NADK CDH19 WDR72 ABHD17A LCNL1 LRRC10
ZNF853 LRP8 DNAJB2 APOB NKX2-5 TSPYL2 RPS6KB1 TCTN3 SCRT2 KPNA6 RHOBTB3 MFHAS1 APLP1 CNR2 PDCD6 IFITM2 CCND3 DDX17 GYPA KLRC2 CHD1 ADRM1 TLCD1 UBE2A HLA-DOB
BRD9 CBFB SORCS3 SIGLEC7 ENOX2 APOA5 WDR6 NAXD CYP20A1 CS ANXA8L1 GNRHR ZNF800 SLC25A41 AJM1 ARRDC1 PAQR6 ANKFY1 LILRB3 DIPK2B ZNF628 THBS3 SLCO4A1 FOXK1 ALAS1
PAN2 SEPTIN14 OR2H2 NDUFA12 SMARCD1 TSPYL5 PAEP TMBIM1 SOS1 GALK1 CDK16 MMP16 NT5E CYB5R1 TMEM184A UGT1A8 SLMAP XAGE2 SLC7A1 ATRAID CSNK1D OR4E2 CLNK CD151 GON4L
SLC6A20 DUSP4 TMTC4 C1QTNF9B OR51B6 NCDN GPR18 UNC119 STK17A CCR4 KLHL1 FILIP1L OR9A4 LRRD1 ATP1B3 SEMA6C ZFP41 RNF6 OR2T8 TRIM8 CD82 IRF2BP1 CYP2A13 OCRL SLC36A1
ACADVL TEK SPINK13 FUNDC2 GTSE1 IRX1 RP1 LOXL1 CIMAP1C CHCHD7 H2AC21 CPM ADRA2A CRYBB1 ITIH6 FAM171A1 FKBPL KEAP1 WBP2 SERTAD3 TMUB1 KRTAP21-3 COL22A1 DUOXA2 KLF11
UBTD1 NRBP2 SDHA CIP2A TMEM192 CNOT10 RAD52 NSUN5 MDC1 POM121 MZT2B CARD10 HDDC2 IGF2R UAP1 EIF5AL1 PLN MROH6 DTWD2 RAB19 DISP2 CENPX POPDC1 GALNT14 OR6B2
ZNF273 FZD9 PLA2R1 LCN15 EFHB MAP4 ACCS HMBS CBX2 C1QTNF6 SOX4 RAC3 CBY3 MAFA ZNF559 CLEC5A NPB ALG12 FOXI2 KIRREL1 SLC2A5 LHFPL1 TBC1D9 RIMKLB THAP5
LETMD1 HSPA2 NBL1 GPR19 UBLCP1 KRTAP4-6 PATE1 RESP18 PDCD4 SPATS1 GALNT5 NMNAT1 DNAJB12 OR1L1 CDK17 JARID2 H4C6 OR10H1 NOS3 YWHAG POLE3 SLC25A38 OR8G5 NCF1 PCDHB4
SLC12A7 CATSPER1 OBSCN SLAIN2 ANP32E TOMM40L FRZB LENG9 SUCLA2 CLEC4F TMED1 CYTH2 LFNG DCXR CCL22 DPY19L2 RABAC1 MINDY1 TAS2R3 SACK1A OR11H6 SAXO6 OR6F1 IWS1 HOGA1
ST6GALNAC2 FAHD2B CIAO2A TMED7 HLA-F MATK CALHM3 OSBPL8 SLC16A8 WFDC6 GARIN4 PARK7 LZTS1 CLDN9 ARHGAP30 YIPF5 DEFB121 UPF3B EGLN1 DYNLT2 ANKRD13C MTFR1 FADD DNAAF8 TGDS
SDC1 GALNT7 PPP2R2A AVPI1 NUB1 STAT4 NPEPL1 VCPKMT IFITM1 CRYBG1 OR5J2 POLDIP3 EPYC H3C12 CACFD1 HOXC12 ACAA1 OTULIN C12orf60 KRTCAP2 SLC38A2 CPA5 LGALS7B MON1B TNRC6C
PRG2 SLC60A2 WDR86 PRR12 OR6B3 TAS2R5 DGCR6L METTL21C BMP1 HCRT SCRN3 PAX6 PDCD10 MICU3 H2BC10 THEM4 TXLNA HERC2 CHST4 TMEM167A NTN1 CKM OR6C65 BICRAL PDE6B
ZFP36L1 CLEC2D ICAM4 ADAMTS3 PLA2G4F PPP1R3E VPS53 MREG MNX1 IMPA2 TNFRSF10A ANGEL2 CDIN1 COL6A2 FAM20A GPX5 AZI2 HCFC1R1 C1orf35 RCOR1 NLRX1 AK2 SLC6A16 FAM53A MYMK
SPIN4 ATP5MC2 LRRC28 CRYBA4 MS4A14 RET ZNF506 PAQR4 ABCA7 BCL7C H2AC25 PLGRKT NSMF MLC1 SPANXN1 OR14A16 SERPINB2 PRSS37

Link: https://depmap.org/portal/cell_line/ACH-000773
